p53 pathway Homo sapiens P00059
Homo sapiens, Enrichr library Panther 2016

Set type: genes taking part in a curated pathway
Resource: http://www.pantherdb.org/pathway/

Genes (71):
ADGRB1, ADGRB2, ADGRB3, AKT1, AKT2, AKT3, APAF1, ATM, ATR, BAX, CCNB1, CCNE1, CCNG1, CD82, CDC25C, CDK2, CDKN1A, CDKN2D, CREBBP, DDB2, EP300, FAS, GADD45A, GADD45B, GADD45G,
GTSE1, HDAC1, HMGB1, IGFBP3, KAT2B, KAT6B, MDM2, MDM4, MTA2, PDPK1, PERP, PIK3C2A, PIK3C2B, PIK3C2G, PIK3C3, PIK3CA, PIK3CB, PIK3CD, PIK3CG, PIK3R1, PIK3R2, PIK3R3, PIK3R5, PMAIP1, PML,
PPM1D, PPP2CA, PPP2CB, PTEN, RRM2, SERPINB5, SERPINE1, SFN, SIAH1, SIN3A, SIRT1, SUMO1, THBS1, TNFRSF10A, TNFRSF10B, TP53, TP63, TP73, TRAF2, WRN, ZMAT3
